# delivery

Organism: Homo sapiens
Source: Harmonizome dataset GeneRIF Biological Term Annotations
Set type: biological term
Association: gene-biological term associations from literature-supported statements describing functions of genes
Measurement: association by literature curation

Genes (379):
LGALS13, DEFA3, MICB, VCAM1, BIN1, IL4, COL18A1, AGT, HLA-A, PCSK9, GSTT1, IGF1R, STK24, CXCL8, GPR143, ADCYAP1, ANXA8, CAMP, NAGPA, SUMO3, SORT1, SERPINA4, EGFR, CST3, SLC1A1,
GCH1, FLT1, PSMD4, ITGAM, ADAM12, APOA1, IL17A, MUC1, CD40, MAPT, LEP, IL10, PRKCD, TNF, CXCR1, LAMP1, MIR223, ANGPTL4, IL1RN, G6PC1, GZMB, MYO6, SEMA3A, SRGN, CD80,
ATP7A, PRF1, DLL4, NELFCD, RARRES2, DEFA1, LGALS1, CYP11B2, NFKB1, PRKCZ, LGALS4, VIPAS39, PTGS2, MIR10B, IFT20, TLK1, ASF1A, RIGI, CD34, CCS, NPPB, HSPA1A, LGALS3, HIF1A, HMOX2,
FGF2, F2RL1, TTR, MYO1C, PLAC1, DYNLT1, SLC35A3, OLR1, UBQLN1, IL6, HAMP, ERLEC1, SLC2A4, SLC5A5, C1QBP, IL12A, CD4, CD22, FANCC, SLC31A1, VHL, BMP4, NKD2, THBD, ADCY6,
AIP, MMRN1, KIF13A, CCZ1, PTHLH, CLEC12A, KRT12, CD63, HGF, RAB9A, SLC31A2, OPRM1, APOH, RPN1, ANPEP, IL18, AZGP1, TNFRSF1A, PEX26, RAMP2, ADIPOQ, ATP1A1, PTPN22, PGF, DNAJB11,
GPC1, KLK1, ABCB1, INS, MMP8, TMED7, GRIN1, GH1, OPRD1, TNFSF10, MAP1LC3A, ITGB2, COX17, BMP7, SUMO2, CFTR, OPTN, PCBP1, KRAS, NDRG2, PTK2, TLR9, RTN2, IGFBP1, ADRM1,
CTSS, TLR4, SLC6A4, FYN, CALCRL, MGAT5, HTT, MMP9, IDO1, VIM, KDR, TXN, MAPK14, F7, PIBF1, ESR2, CLN3, VDR, APLP2, SIRT6, F5, CRIM1, PECAM1, WNT5A, PSG1,
CYP1A1, ASGR1, BBC3, AFP, AGTR1, CHAF1A, SELPLG, SERPINA12, CPB2, CRP, NPR1, FECH, PSEN1, CLEC4C, CKM, CIP2A, STARD7, REN, CDK4, CENPE, NUBPL, FXN, ADM2, MIR663A, VEGFA,
EGR1, ATP6AP2, GBF1, ADM, CCL5, GOLGA3, CYLD, MRC2, PKD1, RHOA, SLC23A2, APP, EPO, RAB11A, CALY, RPE65, NMNAT1, MTHFR, IRS1, RBP3, TXNDC16, ICAM1, GUCY2D, CLEC9A, ENG,
PRKCA, TLR8, SPG7, TIRAP, RAMP3, ECT2, AVPR2, HSPA5, DYSF, CHAF1B, AGFG1, MIR380, UCN, RAD50, B4GALNT2, SLC23A1, LHCGR, NEDD1, ANGPT1, RGS2, SEC61B, IL1B, APOB, LIF, DSPP,
MMP14, IKBKB, IGF1, TCN2, PRKCI, TARDBP, PCBP2, GAD2, SLC10A2, SCARB1, STAR, HSD11B2, GJA1, TP53, PDCD6IP, BDNF, IFNG, CERK, PROZ, BCL2, CD36, IGFBP3, NGFR, ITPR2, MBL2,
PF4, PON2, TGFA, PGR, IHH, LCK, MMP1, ASF1B, ALCAM, IGFBP5, EIF4EBP1, SERPINE1, LPL, BMP2, RAB14, GET3, CXCR4, XIAP, CD200, LBP, POSTN, BPI, COL5A1, ACE, HRH1,
PLA2G2D, HOOK2, NOS3, SLC35A2, GNB3, SOD1, MICA, PAPPA, BAX, HLA-G, GSTM1, TYMP, CD55, ESR1, CTSD, TAT, KLK6, PITPNA, NR3C1, NOTCH1, INHA, CDKN2A, PTH, SLC13A2, CCL8,
ADRB2, GHRL, HSP90AA1, NR1I2, PLA2G7, HMGB1, TAL1, F8, NAMPT, RETN, BCL2L1, IFNAR2, RLN2, TERT, TP73, ADRA1B, ACHE, EDEM1, COL5A2, RAB8A, JUN, WWOX, CDH1, ARL8B, SNCA,
CRH, ELANE, CKMT1B, BIRC5, ARSA, ATG16L1, KLRK1, ANTXR2, AP1B1, DTYMK, ITGAV, NCAM1, AMFR, PYY, SCNN1A, PPY, TF, GDNF, F2, DRD4, PON1, CXCL12, TLR3, C4B, CD59,
CYP19A1, F3, CYP17A1, CDH2
